SDPR
Homo sapiens, Harmonizome dataset Pathway Commons Protein-Protein Interactions

serum deprivation response. This gene encodes a calcium-independent phospholipid-binding protein whose expression increases in serum-starved cells. This protein is a substrate for protein kinase C (PKC) phosphorylation and recruits polymerase I and transcript release factor (PTRF) to caveolae. Removal of this protein causes caveolae loss and its over-expression results in caveolae deformation and membrane tubulation.[provided by RefSeq, Sep 2009] (NCBI Entrez Gene Database, 8436)

Link: http://www.ncbi.nlm.nih.gov/gene/8436
Set type: interacting protein
Association: protein-protein associations from low-throughput or high-throughput protein-protein interaction data
Measurement: association by data aggregation

Genes (17):
- ACTN1 (actinin alpha 1)
- CAV1 (caveolin 1)
- CAV2 (caveolin 2)
- CAVIN1 (caveolae associated protein 1)
- CAVIN3 (caveolae associated protein 3)
- F13A1 (coagulation factor XIII A chain)
- HSD17B4 (hydroxysteroid 17-beta dehydrogenase 4)
- MSN (moesin)
- NPM1 (nucleophosmin 1)
- NUDT18 (nudix hydrolase 18)
- PF4 (platelet factor 4)
- PLEK (pleckstrin)
- PLEKHF2 (pleckstrin homology and FYVE domain containing 2)
- PRKCA (protein kinase C alpha)
- RDX (radixin)
- THBS1 (thrombospondin 1)
- UBC (ubiquitin C)
